# purine nucleoside binding

Organism: Macaca mulatta
Source: Gene Ontology annotations
Aspect: molecular function
Evidence codes: IEA electronic annotation

Binding to a purine nucleoside, a compound consisting of a purine base linked either to ribose or deoxyribose.

Genes annotated directly (1):
- OARD1 (O-acyl-ADP-ribose deacylase 1): enables, IEA

Identifier: GO:0001883
Parent terms: is a nucleoside binding
